Organism: Homo sapiens
Source: DSigDB
Evidence: kinase inhibitor profiling, MRC panel

Targets (3):
- AKT2 (AKT serine/threonine kinase 2): 8.0% of control activity at 10.00uM
- AURKA (aurora kinase A): 14.0% of control activity at 10.00uM
- RPS6KA3 (ribosomal protein S6 kinase A3): 8.0% of control activity at 10.00uM

Compound: BAY-11-7082
